Disease: acrodermatitis enteropathica
Species: Caenorhabditis elegans
Database: Alliance of Genome Resources disease annotations
Description: A metal metabolism disorder characterized by dermatitis around bodily openings and the tips of fingers and toes, alopecia and diarrhea and has material basis in mutation in the SLC39A4 gene that encodes a zinc uptake protein and results in zinc deficiency.
Identifier: DOID:0050605
Synonyms: Acrodermatitis enteropathica zinc deficiency type; AEZ
Parent terms: is a acrodermatitis; is a metal metabolism disorder; is a Zinc Deficiency
Evidence codes: IEA electronic annotation

Associated genes (1):
- zipt-17 (Zrt (ZRT), Irt- (IRT-) like Protein Transporter): implicated via orthology, IEA based on SLC39A4 (Hsa)
